Organism: Danio rerio
Source: ZFIN single-gene phenotypes, by affected structure or process
Aspect: biological process

Genes whose perturbation gives this phenotype (4):
- arl6ip1 (ARL6 interacting reticulophagy regulator 1): (delayed) AB + MO1-arl6ip1 ZDB-PUB-090105-14
- id2a (inhibitor of DNA binding 2a): (disrupted) WT + MO1-id2a ZDB-PUB-101018-26
- irx7 (iroquois homeobox 7): (disrupted) AB + MO3-irx7 ZDB-PUB-120430-19
- rx1 (retinal homeobox gene 1): (disrupted) WT + MO2-rx1 + MO3-rx1 ZDB-PUB-090217-31

Phenotype: retinal bipolar neuron differentiation
The process in which a relatively unspecialized cell acquires specialized features of a bipolar cell, the last neuron to be generated in the retina.
Identifier: GO:0060040
Parent terms: is a glutamatergic neuron differentiation; part of neural retina development; part of retina morphogenesis in camera-type eye
